MP:0005309 increased circulating ammonia level
Mus musculus, Enrichr library MGI Mammalian Phenotype 2017

Set type: genes associated with a phenotype

Genes (12):
Arg1 Asl Ass1 Btd Ca5a Cps1 Hnf1a Nags Otc Pck1 Slc22a5 Slc7a7
